# Skil (SKI-like proto-oncogene)

Organism: Mus musculus
Source: TFLink, small- and large-scale evidence

Targets (5):
- Adam12 (ADAM metallopeptidase domain 12)
- Afp (alpha fetoprotein)
- Itch (itchy, E3 ubiquitin protein ligase)
- Tpt1 (tumor protein, translationally-controlled 1)
- Trp53 (transformation related protein 53)
